GO term: RNA polymerase II transcription regulatory region sequence-specific DNA binding
Species: Dictyostelium discoideum
Database: Gene Ontology annotations
Description: Binding to a specific sequence of DNA that is part of a regulatory region that controls the transcription of a gene or cistron by RNA polymerase II.
Identifier: GO:0000977
Parent terms: is a transcription cis-regulatory region binding
Child terms with annotated genes: RNA polymerase II cis-regulatory region sequence-specific DNA binding (45); RNA polymerase II core promoter sequence-specific DNA binding (2)
Aspect: molecular function
Evidence codes: IBA biological aspect of ancestor; IEA electronic annotation; ISS sequence or structural similarity

Genes annotated directly (8):
- DDB_G0269842 (hypothetical protein): enables, IEA
- DDB_G0279243 (hypothetical protein): enables, IBA
- DDB_G0291342 (C2H2-type zinc finger-containing protein): enables, IEA
- DDB_G0293590 (NF-X1-type zinc finger-containing protein): enables, IBA
- rblA (Rb-like protein): enables, IBA
- srfC (hypothetical protein): enables, IEA
- tcea1 (RNA polymerase II elongation factor): enables, ISS
- tfdp2 (transcription factor E2F/dimerisation partner family protein): contributes to, IBA

Further genes annotated to more specific terms (44):
bzpC, bzpF, bzpJ, bzpL, DDB_G0268506, DDB_G0270046, DDB_G0274687, DDB_G0279767, DDB_G0281165, DDB_G0283201, DDB_G0290073, DDB_G0293846, dstA, dstB, dstC, dstD, E2F, gtaQ, gtaT, gtaX, gtf2a1, gtf2b, hbx10, hbx11, hbx2,
hbx3, hbx4, hbx6, hbx9, mybA, mybAA, mybB, mybC, mybD, mybL, mybN, mybQ, nfyB, nfyC-1, nfyC-2, srfA, srfB, srfD, trfA
